Centruroides suffusus: curated Gene Ontology annotations
Source: UniProt-GOA
Evidence codes: EXP inferred from experiment; IDA direct assay; NAS non-traceable author statement; TAS traceable author statement

extracellular region (cellular component, GO:0005576)
- F1CGT6 (Beta-neurotoxin Css9): located in, EXP PMID:21329715
- B7FDP2 (Toxin Css39.8): located in, IDA PMID:19631296
- P60266 (Beta-mammal toxin Css4): located in, EXP PMID:2435711
- P85529 (Potassium channel toxin alpha-KTx 2.13): located in, EXP PMID:18786511
- P0DL83 (Toxin Css8): located in, EXP PMID:21329715
- P0DL41 (Css54): located in, EXP PMID:23093034
- P08900 (Beta-mammal toxin Css2): located in, EXP PMID:2435711; located in, TAS PMID:21078353

sodium channel inhibitor activity (molecular function, GO:0019871)
- B7FDP2: enables, NAS PMID:19631296

toxin activity (molecular function, GO:0090729)
- B7FDP2: enables, IDA PMID:19631296
